TERF2 (telomeric repeat binding factor 2)
Homo sapiens, ChEA3, ReMap ChIP-seq library

Content: genes near the strongest ChIP-seq peaks of the factor, merged over experiments

Putative targets (1451):
MT-TG, MT-ND3, MT-CO3, MT-ATP6, MT-ATP8, MT-TK, MT-TR, MT-CO2, MT-TD, MT-TS1, MT-ND4L, MT-ND4, MT-CO1, MT-TY, MT-TC, MT-TN, MT-TA, MT-TW, MT-ND2, MT-TM, MT-TQ, MT-TI, MT-TH, MT-TS2, MT-TL2,
MT-ND1, MT-ND5, MT-TL1, MT-RNR2, MT-TV, MT-ND6, MT-TE, MT-CYB, MT-RNR1, MT-TF, MT-TT, MT-TP, CD79A, TRABD2A, TMSB10, MIR6797, ARHGEF1, UBE2G1, RN7SL774P, LINC02455, RPS19, MDM4, RNU5F-1, RNU5D-1, MALAT1,
PTPN1, RN7SL123P, PIK3C2B, RN7SKP193, VTI1B, CD28, RDH11, RNU4-27P, NDUFS2, RN7SKP50, TMED6, LINC01585, ADAMTS4, LSM10, ORAI2, ZDHHC18, FCHO1, CD70, CHD9, KIF2C, USP3, TRIM55, RDH12, NINJ2, SMAD7,
ELOA, RAPGEF1, ANKRD33B-AS1, SNORA63C, S1PR1, ABI3, GNGT2, BMF-AS1, LINC02397, MIR548O, RN7SL369P, INPP5D, AFF1, FLVCR2, LINC01588, NAA25, TRAFD1, APBB1IP, C12orf42, LINC01816, LINC00887, SNORD56B, S1PR4, TRAF3IP3, NCLN,
DEF8, RNU6-535P, ZFP36L2, RN7SL165P, FCER1G, CXCR5, LINC01126, SP110, NAIF1, SLC25A25, TTC39C-AS1, NDUFB7, SNX10, STK40, DIPK1A, RETREG3, TUBG1, KIAA2013, PLOD1, FFAR2, GPR15, VPS37B, TMEM154, THYN1, LINC02255,
ACAD8, TTC39C, MCU, RN7SL328P, HVCN1, NCF2, CD27-AS1, CD27, TAPBPL, MAST2, LINC01627, GPR68, CLEC17A, RAC2, NADK2-AS1, RNU7-14P, HLTF, RNF7, HLTF-AS1, RNU6-970P, RN7SL337P, ITGAX, IGLV11-55, EEIG1, B4GALT3,
PCLAF, TRIP4, GORAB, SMG6-IT1, PCBP1-AS1, ANKRD11, TNFSF9, IGLV6-57, SPG7, SF3B4, NF2, GPR141, EPDR1, CD48, CYTH4, COG8, CFAP54, H1-2, PLEKHO2, GPR183, MIR4420, NIP7, RN7SL842P, MIR4505, HAUS5,
LY9, SV2A, CREBRF, RNU6-522P, AMN1, CCR6, LNPEP, ITGB7, TUT1, MIR4671, ALDH16A1, GABARAPL2, F11R, RN7SL200P, PIH1D1, CNPY3, CCNE1, LCP2, PTP4A2, METTL27, RPL11, RNU5E-4P, RASA3, DRC10, TPCN1,
BATF3, THAP8, MTDH, WDR62, HYLS1, H3C3, PIK3AP1, GLDC, PTCRA, ADAMTSL4-AS1, RN7SL692P, APOA2, ALOX5AP, FLT3LG, MYPOP, ODF1, KDM7A, SNX22, RNU5E-1, MIR612, KDM7A-DT, PLEKHA6, RNA5SP386, TMEM231, CTSB,
CENPM, PLCG2, UBA52, RN7SL600P, LINC01543, GLIPR1L1, ARMH1, CAPZB, TMEM53, IGLV10-54, TERF2, SWAP70, SCAMP4, H2BC3, ZNF652, ADAT3, SPOP, CNR2, PLIN2, SYF2, CCDC97, RNU6-315P, MCL1, SOCS3, RN7SL473P,
DGKD, ZNF205, BMF, TOMM5, CSAD, SLAMF6, RN7SL698P, ZNF740, TIPARP-AS1, B4GALT5, RN7SL78P, LINC01348, TBX10, TIPARP, DHX9, ZNF213, NUGGC, CYB5B, CD226, RNU6-1127P, IFNAR1, NUDT8, C2orf68, SCARNA16, MIR6516,
CSNK1G1, CRK, CMTM7, MACC1, TMEM150A, USP39, NBPF1, FCRLA, FLNB, DOCK10, TOMM40L, ZNF224, ZNF225, ACY3, TRIO, TESPA1, GRIA4, LINC01766, PTAFR, PSMC3IP, PECAM1, IVD, SLC20A1, KRTDAP, NADK2,
ADA2, HSPA4, RXFP4, SNHG20, SEC14L1, FNTB, PRKD3, KHDC4, MIR4724, CLIP3, GOSR2, ARHGDIB, EEF1G, PFDN5, MIATNB, NEK2, FGR, TSTD1, HTRA4, FCRLB, TUBB4A, SLC25A19, MIR548P, GSTP1, RHOH,
RAB35, LAPTM5, RN7SL466P, AXIN1, NDUFV1-DT, NDUFV1, MIR6738, BFSP2-AS1, ZNF780A, OXA1L, CD248, KLHDC4, RN7SL236P, MIR4676, KLHL12, LAT2, ARHGEF2, MIR21, TMEM270, CLCF1, RNU7-179P, PPIB, MIR4482, LINC02265, GSTO2,
DSCAML1, BAZ2A, MYG1, SLC39A1, MIR5187, TNFRSF13C, DMRTC2, RAB13, JTB, RNU6-902P, EYA3, ZNF592, VASH2, LYPD4, TGDS, PNISR, CYP11A1, CREB3L4, RNU6-833P, IRF1, AASDH, RNU6-1274P, ZNF689, APOL6, TNRC6B,
MIR4645, KAT2A, HSPB9, ELP3, ATAD1, ASAH1, RAB5IF, MIPEP, PCOTH, RN7SL197P, NPAS4, MYH9, MRPS30-DT, LYL1, INSIG2, MIR6747, CTSS, SLC17A7, CYB5R2, BLK, LEFTY2, MRPS30, RNU6-1238P, RFC2, SMAP2,
LIPH, LIME1, DENND5B, COTL1, CLEC2L, RN7SL713P, SSR2, SP7, TMEM88, MIR4799, MIR590, RNU6-939P, CMKLR1, RBM8A, KXD1, MTMR11, CYB5D1, USP4, KCNK1, DENND5B-AS1, PUS3, TMBIM1, SHISA5, RNU5F-4P, ATF3,
ZNF213-AS1, C4orf46, ETFDH, LAMB4, DDX25, RNF181, PEBP4, MIR6737, NANOS2, PGS1, CD37, RNA5SP165, LIX1L-AS1, RNU6-958P, SEC61B, CCN5, ADGRG5, G3BP2, MED4-AS1, RHOBTB2, NUDT3, USO1, ALG2, PRRG2, ITGAL,
ANKRD16, IGSF10, RPL36AL, RPS29, LINC01864, PIP4K2A, FAM76A, MGAT2, TRIM8, GPR180, RPS27, LINC01825, LRR1, PTPN22, LINC00628, FBH1, MIR4437, FCMR, FAM78A, ADORA3, DHX58, DAND5, FXYD2, RNA5SP146, LINC02204,
DHFR2, DDI2, CMTM3, NSUN3, NEK6, SUFU, SFN, TUBB3, PIP5K1C, COPS7A, MIR3615, H2AC4, ARPC5, NHERF1, PTGES3L-AARSD1, RUNDC1, RPL13A, RNU6-450P, FAM174B, PTGES3L, CD38, MATN1, RPL27, CRTC2, ZNF778,
VAV3-AS1, TACSTD2, ECHDC1, RNU6-1261P, ADGRE5, ACTR1A, RGL1, TJP3, MDH1, VPS26C, FAM167A, MDN1, LINC02104, SNORD59A, GADD45GIP1, FASTKD1, LSM11, VWC2, GDPD1, MIR4700, TMX1, LINC01353, CECR3, RN7SKP239, SLC2A4RG,
MARCKSL1, AIRIM, FAM187B, TRPV2, ARHGAP31-AS1, CDCA8, ATP5F1B, THG1L, APOBEC3H, CCDC102A, IL11RA, ADIPOR1, VAV3, TBC1D10C, IRAG2, CYB5R3, ADORA2A, MCFD2, H3C2, GTPBP8, MICU2, LINC01198, RIPOR1, ASNSD1, ANKAR,
EVI2A, IL4, AP4B1-AS1, MTA2, IFNAR2, RNU6-131P, CFAP298, AGMAT, NUDT16, HROB, CHST5, QPCT, ZMIZ2, S100PBP, RBM12B, MS4A12, VPS11, KDM2A, TRAPPC5, LINC02413, COX6A1, NRL, DCAF11, SNORD32A, MIR4438,
RN7SKP55, MIR1537, MIR378I, HYOU1, RNU7-107P, MRPL28, ZC3H12C, SGMS1-AS1, SCIMP, RNU6-588P, MYO1C, RNU2-52P, MTCL2, CHIT1, MIR3660, RHBDF2, PCDH1, CIT, YARS1, SGMS1, PIF1, PPP1R3E, BCL2L2-PABPN1, PABPN1, IRF4,
TMOD4, UBAC2, RN7SKP9, CNEP1R1, IL12A, PRKCB, SNORD33, RIN1, LYSMD1, MIR6881, UBAC2-AS1, PPOX, DYNLT1, FBXO10, RNU6-299P, C1orf74, SYTL3, APC2, ANKRD34A, LIX1L, POLR3GL, PCED1B-AS1, ZBTB38, SERPINB1, PYCR2,
EVI2B, RBM12B-AS1, NIBAN1, ATP5MGL, SNORD34, SEPHS2, CCDC88B, MIR7155, NUP160, MIR4457, RNU6-451P, SMG8, TBC1D22A, SNORD35A, IFNG, PHC3, TRMT1, PISD, PEX26, ZBTB17, RNU5B-1, LRRC8C-DT, LRRC8C, SNORA77, BBIP1,
RIC8B, LYST-AS1, NACC1, FMNL3, RNU6-296P, IRF2BP1, LINC01973, RNU6-677P, SHOC2, MYB, BATF, SPTY2D1, RN7SL678P, UNC119B, RNF139-DT, RNF139, ZCCHC10, RNU6-646P, LINC01754, PPP3CA, H4C9, SRGN, RAD21, RNU6-157P, ITPKB-AS1,
MIR3610, C19orf53, GPR137B, USF1, TAF13, DBP, IGLC7, FOXN2, PTCD2, MIR378F, ACADS, THEMIS2, PDE6H, CEP19, MDP1, RMC1, TMBIM6, AJUBA, ESPL1, WBP2, NOXO1, GFER, MRPS27, KIAA0513, RN7SL820P,
ILRUN, SAMHD1, RIOX1, RNU6-547P, RN7SKP127, RAD21-AS1, TEX19, VAMP1, REX1BD, LAX1, ITGB2-AS1, CCDC163, MMACHC, PAK1, DUSP12, GPR18, ZDHHC7, ARID4B, POLD4, H2AC11, PRAG1, CRADD, PSMD4, SREBF2, SFR1,
MIR6741, H4C8, CHMP4A, MYL4, H2BC11, REEP5, MTA3, SBF2-AS1, IGLJ7, RNU6-560P, CASP8AP2, LIMA1, PIK3R6, RPL18, SPHK2, FTL, KCNN4, RBM27, PPIG, CLDND1, CHMP7, KCNG3, EIF4A1, SNORA48, SNORD10,
SNORA67, CD68, C14orf93, FYB1, GPR25, MBNL2, NUDT15, RNU6-471P, CD19, VANGL2, FNDC11, HSH2D, GGPS1, C19orf25, RN7SKP269, ZNF639, FCRL5, SRMS, MIR548S, RN7SL346P, RNU6-948P, TESK2, NECAP1, PIP4K2C, HOMEZ,
H4C2, TRAF5, CLIC4, SEC14L6, DDA1, GALT, ZSCAN10, KIF1B, LRRN3, AATBC, ZNF284, MAFF, MCEMP1, KLHL42, RN7SL156P, TH2LCRR, CDC42EP1, RMND5B, PEX11B, MIR5196, MB, NCAPD3, AHNAK, MIEF1, RNU6-947P,
FCER2, SPON2, SIGMAR1, ARHGAP18, CLLU1-AS1, ABHD8, LINC01962, ITPR1-DT, PDGFB, WDR74, RNU2-2, GLB1L3, TNFSF4, ITPR1, MANSC4, RN7SKP114, LHFPL3-AS2, SUMO2, RNU4-42P, HDGF, MRPL24, PRCC, RN7SL798P, BCL2L2, LINC02324,
TOB2, CCDC167, AHDC1, PACS1, GRAMD4, OMA1, MIR4712, ABHD12B, CASP10, NUP85, CASC19, DAB1, RN7SL363P, SCYL1, PKMYT1, KLHL27, RN7SL138P, VXN, RN7SL153P, ITPKB-IT1, RBM42, RBKS, MIR638, TOP1, MTHFD2,
SLC1A5, ESYT2, SYNGR3, RNU6-430P, MAP3K9, RNU6-1093P, MIR193A, RNU6-645P, PCBP1, SNORA80E, TRAPPC1, ITGAM, CNTROB, LIMD1, RN7SKP165, DYNC2I1, PIGV, RPS11, HOMER2, RAMAC, STAT5A, OAS3, STIM2, RNU6-1153P, DNM2,
LMNB1, CLMB, TMEM117, PIP5K1B, RNA5SP248, NCEH1, BABAM2, LMNB1-DT, MSL2, TCF3, VAMP2, CTBP1-AS, TBC1D2B, SLX4IP, MIR150, SNORD35B, FRMPD2, PCGF3, SH2D7, SFI1, CDC42SE2, NMNAT1, LZIC, RNU6-28P, VAMP5,
GNMT, TNFSF14, ZFYVE1, VPS72, RABEP2, IQGAP2, TICAM2, FOXN3-AS1, GABPB1, DENND4A, ACTMAP, SNRPA, MIA, MIA-RAB4B, VPS26B, RN7SL303P, UBAP2, CHST4, NOL3, CTDSP2, RHBDF1, MPG, TMEM131L, GABPB1-IT1, SYNGR2,
CASP8, SLC22A31, UTS2R, ERICH4, MIR4451, MAPK13, FAM186B, MIR6088, HMCES, ANO8, GTPBP3, AARSD1, SIGLEC5, ZNF234, BIRC2, KNSTRN, IFI35, KCNAB3, SNRNP200, RNU6-1224P, RNU6-169P, ARL6IP5, CYTH1, TMEM167B, STAMBP,
GABPB1-AS1, PPP1R15B, MAP1S, MCOLN2, DNAI3, TMEM67, IGLJ6, RNA5SP429, HDAC5, LINC02224, MIR6826, RNF150, C2orf72, MKS1, PINLYP, SNORA74B, RNU6-638P, STBD1, MPZ, PDF, LRRK2, RCOR1, FOSB, HTR6, EXOC3L4,
RAB4B, RAB4B-EGLN2, ZFAT, PURPL, JUN-DT, DRAM1, CEP152, FKBP1A, LINC02909, MKKS, TNFRSF8, FCGRT, LINC00309, MRPL53, SMUG1, FBLN5, C20orf181, ITGB2, RBM4B, KDM6B, GET1, RNU6-418P, SNRPD1, STN1, SNORA60,
EIF4ENIF1, RNU6-37P, LINC02520, MPDU1, ABHD17A, MIR6869, SLAMF7, NOAZFP, SNX27, RAD23A, PAK4, SIGLEC14, FBLN7, OGDH, NFAT5, TMEM216, PARP16, B4GALT6, IGLV4-60, CCR7, RNU6-1255P, FITM1, NOSIP, PLEK, JUN,
UBA3, APBA3, MRPL54, ATP8A1, SP1, SACK1E, SEC11A, SLC16A7, LPO, ERAP1, LINC01358, ARL8A, AKR1A1, MIR1538, MATN1-AS1, RNU6-951P, DYNLT4, PLK3, BTBD19, STARD5, SLC25A44, ANKRD54, CD55, DCTPP1, COMMD2,
FFAR1, TNFRSF17, ATXN1L, IST1, P4HA1, CRYGN, ZNF775, PRELP, STX12, RNA5SP184, SLC60A1, FCHSD2, SNORA71E, RECQL, GOLT1B, KDM4C, HEIH, ZFAND6, TMC3-AS1, RNA5SP302, SFT2D3, RPS8, UPK3A, BCL2A1, ZNF460,
LINC01841, CHSY1, GPRIN3, HMBS, FNBP1, CNR1, RAB5A, RNA5SP28, PIP5K1A, LINC02574, TBL3, EIF3L, EFHB, PEX6, ENPP4, MIR26A2, ZNF460-AS1, RN7SL45P, CALCOCO1, RAB8A, H4C1, PNRC2, RNU1-64P, MIR195, RNU6-1079P,
RNA5SP247, MRPL34, SNORD55, STX10, IER2, MIR3907, RANBP6, OIP5-AS1, DHPS, PPEF2, BACC1, HSF4, ABHD16B, GNB4, QPRT, HAO2, PIERCE2, EZR-AS1, CCL27, MIR497, RPS15, CCPG1, ITPRIPL1, DSCR9, RNF227,
UNC13D, SELPLG, MIR4680, MEF2D, SDHC, LINC00847, CAMKK2, GOLM2, CLEC2D, SRP9, SLC7A6OS, PRMT7, PRR14, FBRS, RNA5SP40, DLEU7-AS1, PER1, PREX1, BRMS1, ZNF789, RNU6ATAC7P, PMF1, PMF1-BGLAP, ZC2HC1B, PLA2G6,
HAO2-IT1, MIA3, TXNDC11, HPS3, ADCY3, SRSF10, RN7SL76P, TYW2, RNU6-1262P, LLPH-DT, LLPH, HLCS, TMEM174, PPP2R5D, METTL16, SP140, NFIX, NEDD8-MDP1, SNORD46, ZNF221, POGZ, ATF6, GMPR2, H2BC12, H2BC10,
PABIR1, NEDD8, MATCAP1, SEMA4B, EZR, MIR659, LINC01012, PTK6, TNFRSF11A, MIR4656, MIR497HG, LARS1, RNASEK-C17orf49, RNY3P11, HAVCR1, ERC2-IT1, H2AC12, LINC01554, CHMP5, SNORD118, HS1BP3-IT1, TNFRSF10A, DAGLA, BAG1, RNU4-49P,
RRP1B, RNASEK, HSF2BP, IZUMO4, ALOX12-AS1, CCNL1, DMAC2, DIP2C-AS1, RN7SKP39, SMC3, ZBTB5, SLC6A16, BICRAL, SMIM20, NDST1, MOB3A, SUN1, H3C8, NDST1-AS1, NT5M, PHF20, VCPKMT, PHOSPHO1, SCNM1, SNORD22,
ARFRP1, ZNF155, LINCMD1, TIPE2, MRI1, TLDC2, CMIP, ZNF19, MIR3143, RNU6-797P, ITGB3, MLX, BBS10, TTC31, MAILR, H3C1, RNU2-19P, TBCC, XRCC1, MLXIP, RALB, SNORD30, TRAF3, LINC02318, PRR12,
SNHG11, COX20, POLR1E, MOGS, CEP68, WDFY4, HARS2, TMEM107, RNF43, RPS7, TTC39B, RNU6-180P, PAQR4, CCDC134, TAT-AS1, LINC02416, NIPSNAP1, TRIAP1, CCDC142, GATC, SCAMP2, MIR4492, MIR4257, CDH1, NT5E,
VIM, GREP1, ZGPAT, TNFRSF10B, SNORD38A, IL36B, CD22, TEFM, RAB19, SLC37A3, KIAA0040, HARS1, PTPN14, SIK2, MGAT3-AS1, JPT1, SALRNA3, SEL1L3, GMPS, SNORD28, HMGA1P4, SET, PLAAT2, RNU6-1061P, LINC02901,
MIR631, TULP4, SNORA1B, CLLU1, DYNC2I2, BAX, LINC01366, MIR874, NPHP4, C15orf40, RNU6-516P, SNORD27, JADE1, RAP1B, JARID2-AS1, TINAGL1, HAUS1, ATP5F1A, UTP6, WDR89, USP21, TMEM126A, USHBP1, LINC00885, SNORD26,
RNU6ATAC3P, GRINA, FGD3, ADAP2, BCL6B, CXCR6, LINC01547, BCL2L14, PFKP, DAPP1, SNORD25, LRRC2-AS1, RN7SL132P, SLX9, KLHL36, PSAP, PNP, LZTFL1, CCDC6, EGLN3-AS1, ANXA2, NAA38, CHD3, CENPBD1P, ZSCAN16-AS1,
NPHS1, VIM-AS1, SNHG1, UQCRHL, UBR1, TPD52L2, RBL2, BHLHE41, E2F5, KCNAB2, MYB-AS1, SGSM3, TRADD, SLC3A2, RBM39, TMEM268, QNG1, TOMM34, ZSWIM4, CCNC, NIBAN2, DARS1-AS1, SLC15A4, RETN, KDM8,
C3AR1, DNAAF2, CCDC194, NDUFV2, NHP2, ERCC1, CARM1, DTX3, MAP3K8, CUEDC1, HSD17B14, DENND1C, PPP3CC, BORCS6, N4BP3, MGLL, FASTKD4, SENP3-EIF4A1, MIR6513, ATP13A4, RN7SL546P, OPA1, JARID2, MEX3C, PRDX1,
RN7SL34P, MIR6883, LYN, PCYOX1, FBXL8, MAPK10, ABT1, TRIM14, DARS1, PTPN13, SEPTIN2, APLP1, ATP5MF, CYRIB, H2BC26, TIGD3, ANKLE1, MIR4494, MDS2, DTHD1, ATP5MF-PTCD1, CARHSP1, MIR133B, H2AC25, CCDC88C,
PTCD1, NFYC, LINC02181, STAT5B, MIDEAS, MIR5194, FICD, MTG2, ZNF343, INSRR, SNRPG, RNU6-1183P, RNY4P6, MTCH1, SNORD69, EDEM1, NFYC-AS1, BRD10, RN7SKP123, HAND1, BCL2L15, MIR4665, SNORA31, SFT2D1, ACTR8,
BICD1
